viral sensing & immunity; IRF2 targets network (I) (M111.0)
Homo sapiens, Blood transcription modules (Li and others, 2014)

Genes (17):
AIF1, BST2, CTSS, CXCL16, EREG, FES, IFI35, KYNU, LY86, PSMB8, RIPK2, TAP1, THBS1, TLR7, TNFSF13B, USP18, ZBP1
